Relations of Saccharomyces cerevisiae ENO1 in curated interaction databases, through Pathway Commons

ENO1 interacts with AAC1 (IntAct) [PMID 16429126]; ACO1 (IntAct) [PMID 22034500]; ADH1 (IntAct) [PMID 16284124]; ADH2 (IntAct) [PMID 22034500]; ADH3 (IntAct) [PMID 22034500]; ARD1 (IntAct/BioGRID) [PMID 11805826, 16429126]; ARF1 (IntAct) [PMID 11805837]; BAT1 (IntAct) [PMID 22034500]; BAT2 (IntAct) [PMID 22034500]; BUB1 (IntAct) [PMID 11805837]; CCT3 (IntAct) [PMID 19536198]; CCT4 (IntAct) [PMID 19536198]; CCT6 (IntAct/BioGRID) [PMID 18511909, 19536198]; CCT8 (IntAct) [PMID 19536198]; CLN2 (IntAct) [PMID 16429126]; CYC1 (IntAct) [PMID 16284124]; DMC1 (IntAct) [PMID 11805837]; DSN1 (IntAct) [PMID 14690591]; ENO2 (IntAct) [PMID 16284124]; FPR1 (IntAct) [PMID 11805837, 16284124]; HEM1 (IntAct) [PMID 22034500]; IDH1 (IntAct) [PMID 22034500]; IDH2 (IntAct) [PMID 22034500]; LEU1 (IntAct) [PMID 16284124, 22034500]; LSM1 (BioGRID) [PMID 23222640].
ENO1 interacts with MDH1 (IntAct) [PMID 22034500]; MED4 (IntAct) [PMID 11805837]; MID1 (BioGRID) [PMID 27935186]; MRM1 (IntAct) [PMID 22034500]; MRP1 (IntAct) [PMID 22034500]; MRPL15 (IntAct) [PMID 22034500]; MRPL17 (IntAct) [PMID 22034500]; MRPL23 (IntAct) [PMID 22034500]; MRPL28 (IntAct) [PMID 22034500]; MRPL3 (IntAct) [PMID 22034500]; MRPL35 (IntAct) [PMID 22034500]; MRPL49 (IntAct) [PMID 22034500]; MRPL51 (IntAct) [PMID 22034500]; MRPS35 (IntAct) [PMID 22034500]; MRPS9 (IntAct) [PMID 22034500]; MSS51 (IntAct) [PMID 16429126]; NAB2 (BioGRID) [PMID 19840948]; NAF1 (IntAct) [PMID 14690591]; NOP9 (IntAct) [PMID 14690591]; NSL1 (IntAct) [PMID 14690591]; OLA1 (IntAct) [PMID 16284124]; PAB1 (IntAct) [PMID 16284124]; PGK1 (IntAct) [PMID 16284124, 22034500]; PWP1 (IntAct) [PMID 11805837]; RPL13A (IntAct) [PMID 16284124, 22034500].
ENO1 interacts with RPL32 (IntAct) [PMID 22034500]; RPL5 (IntAct) [PMID 16284124]; RPN1 (IntAct/BioGRID) [PMID 16284124, 18757749]; RPN2 (IntAct) [PMID 16284124]; RPS2 (IntAct) [PMID 16284124]; RPS27A (IntAct) [PMID 16284124]; RPS5 (IntAct) [PMID 22034500]; SDH1 (IntAct) [PMID 22034500]; SEC63 (IntAct) [PMID 19536198]; SEM1 (IntAct) [PMID 16284124]; SPC24 (IntAct) [PMID 11805837]; SRP54 (BioGRID) [PMID 21765803]; SSA1 (IntAct) [PMID 16284124, 19536198, 23217712]; SSA2 (IntAct) [PMID 16284124, 16429126, 19536198, 22034500]; TAL1 (IntAct) [PMID 16284124]; TIF1 (IntAct) [PMID 16284124, 22034500]; TOM1 (BioGRID) [PMID 27552055]; TPI1 (IntAct) [PMID 22034500]; TPM1 (BioGRID) [PMID 18982060]; TRK1 (BioGRID) [PMID 16962558].